HGF
Homo sapiens, INOH, ConsensusPathDB

Genes (35):
CRK, CRKL, DOCK1, ELK1, GAB1, GRB2, HGF, HRAS, KRAS, MAP2K1, MAP2K2, MAPK1, MAPK3, MET, NRAS, PIK3CA, PIK3CB, PIK3CD, PIK3R1, PLCG1, PLCG2, PTPN11, RAC1, RAC2, RAC3,
RAF1, RAP1A, RAP1B, RAPGEF1, SHC1, SHC2, SHC3, SOS1, SOS2, SRC
